# PMC3245506__F1

Organism: Homo sapiens
Source: Harmonizome dataset PFOCR Pathway Figure Associations 2023
Set type: pathway

Network of differentially expressed genes in HMGA1 transgenics at 2 months (nonparametric CAM approach) (Pathway Figure Optical Character Recognition, )

Genes (20):
- HMGA1 (high mobility group AT-hook 1)
- DDX6 (DEAD-box helicase 6)
- MPO (myeloperoxidase)
- PRKCH (protein kinase C eta)
- GZMA (granzyme A)
- CD244 (CD244 molecule)
- APP (amyloid beta precursor protein)
- CDC73 (cell division cycle 73)
- EBF1 (EBF transcription factor 1)
- CTSG (cathepsin G)
- RB1 (RB transcriptional corepressor 1)
- MB (myoglobin)
- SERPINB1 (serpin family B member 1)
- ST8SIA1 (ST8 alpha-N-acetyl-neuraminide alpha-2,8-sialyltransferase 1)
- BCL6 (BCL6 transcription repressor)
- CST7 (cystatin F)
- PRTN3 (proteinase 3)
- EOMES (eomesodermin)
- NCR1 (natural cytotoxicity triggering receptor 1)
- ELANE (elastase, neutrophil expressed)

Study: PMC3245506
Link: https://pfocr.wikipathways.org/figures/PMC3245506__F1.html
